Organism: Homo sapiens
Source: Enrichr library ChEA 2022
Set type: target genes near binding peaks of a transcription factor in ChIP experiments
Resource: https://maayanlab.cloud/chea3/

Genes (1822):
PRDM1, KLRK1, AFF1, COX7A2L, NADK2, TSPAN33, MED13L, SDK2, ARHGEF10, PIK3C2A, TEKT1, USPL1, BBS10, ANP32E, CDH26, TSC22D4, MTR, RB1CC1, VCPKMT, DIAPH1, CAB39L, PPP2R2A, DNAJB12, SLC61A1, HIPK1,
TNFSF18, TRIB1, AHCY, SLC12A6, CASD1, SUCLG1, IRF1, RNF125, RIF1, TM9SF3, MAST2, NCOA2, MLH1, AP2B1, SLC30A4, CMTM6, TRIM68, H3-3B, ZHX1, ZNF410, RBBP5, COA6, PABPC4L, HYDIN, TMC1,
JUNB, NDST4, SPIC, ZNF594, FAM53B, ZMYND8, PARP15, PIM1, ZNF585A, ZNF385A, ORMDL1, PON1, AGPS, PIK3CA, CSRNP3, STK31, PTPN12, ITPRIP, TMPRSS11B, BTBD8, CENPM, DSTN, SETD5, LEPR, KALRN,
DUSP16, HPD, PPIP5K2, COBL, BCAP29, PAX6, DNAJB4, ZNF383, WDR83OS, ASNSD1, FAM107B, DNAJC16, EIF2AK3, LUC7L2, FBRSL1, CELF1, IKBIP, PTBP2, PHF21A, CECR2, MICALL2, RAMP1, SESN3, EFNA1, PPIL1,
MAP9, NSD3, CDK14, SLC26A2, MID2, FAM13A, NCKAP5, NEDD1, IFRD1, SLC2A4, RBM28, WWC2, ATE1, UTS2B, ZFAND5, WWP2, ENOX2, HOXC4, ZNF195, DNAH5, ECI2, FAM193B, CDIP1, GLYATL1, CNTROB,
ANO4, MMP10, MPZL1, KHDRBS3, TIAM2, SNRPN, STAP1, TPRG1L, HADH, SMIM15, TEC, KRT4, UST, RFX3, FGL2, UBQLN1, SASH1, ZNF638, BRIP1, ADARB1, ENTPD4, NSD2, MAPK9, HDGF, JMJD1C,
FCGR2A, DPAGT1, DUSP10, TANK, FDCSP, PPAT, KIFC3, TAX1BP1, ANO2, TUBA1B, GLO1, TWF2, SNX19, ZSWIM8, FAM13C, ADRB2, P4HA3, MBNL1, THUMPD1, CYFIP2, ZNF282, RAET1E, LRBA, NDRG1, NUP210L,
KCTD9, ANK3, CELA2A, ING3, TRMT61A, CYP2R1, SGPP1, TM2D3, YIPF4, LCP2, TCL1A, ZNF24, NDUFA6, NPLOC4, AASDH, TPCN1, BTF3L4, MMP24, RFTN2, SNX14, ATP6V0E1, VPS26C, EXO1, FBXL17, MMP7,
HHIPL2, TRMT5, AJUBA, PHKA2, RESF1, CDH22, HYAL4, EML6, HMCN1, PHACTR4, SRI, KIF6, SLC25A25, HDAC9, MET, GPR171, NIPSNAP3B, UAP1, EGLN1, UNG, INTU, TMEM135, ACMSD, OSBPL10, RGS16,
COPE, CHMP5, ATAD2, CDK12, VPS37C, FDFT1, SNRNP35, ARIH2, WSB1, CDKAL1, EIF4E3, BSDC1, ST6GALNAC6, DTD2, ABCA10, PPP2R3A, PSMB1, ARHGAP24, NEK8, WASL, SLC25A23, SEMA6D, ADH7, SLC20A2, FBXO28,
CBLL1, PRMT9, EXOSC4, SOX4, EZH1, BCL6, WDR26, CFAP43, CLSTN2, RTTN, TOX3, POFUT3, RCOR3, REEP4, LRRC30, UBE3C, TOLLIP, LNPEP, TBC1D3, SPATA2, EXOC6, MYSM1, KRTAP3-2, HMGB2, UTRN,
CNOT2, CUL4B, P2RY14, USP54, BCAS2, SOS1, CTTNBP2NL, MTF2, GPR108, GCNT3, ETV4, PDE4D, SON, LSG1, GNRH2, MARCHF6, UBR2, LRRC55, TNRC6A, MGP, KCNJ1, BUB1B, TIFA, TSG101, LAMTOR1,
TMEM53, TRIM66, OR5M1, CSAD, MEF2C, HIBADH, ZBTB10, RALBP1, TTC7B, GTF2B, PFDN6, HABP2, FNDC5, MTHFD2L, CHRNA1, FEM1C, TMEM98, B4GALT1, PHF14, XPR1, CREB3L4, SPTBN1, LMAN2L, ZFP62, APP,
TTC13, POMT2, BDP1, CLOCK, WDPCP, ABCF2, TLE3, LRRFIP2, KRT10, PRKCI, RNF43, RCL1, KARS1, TRIM8, RGS3, IFI6, TRERF1, GALNT10, EDEM1, MYO15B, TRAPPC2B, RHBDD2, CDC23, ITGB5, LIPT1,
TIMM13, TRIM44, RABEP2, TM4SF18, INTS5, SPINT1, ABCG1, ZNF274, SI, HGSNAT, CAPN13, JAKMIP1, PPDPF, NDUFV2, ZNF397, TRIM59, PTPN21, SLC9A8, TTR, ATP8A1, ATF7, DHRS9, ELL, DYNLL1, FAAH,
RBP4, TRNAU1AP, RRAGA, GAPVD1, SRPK1, MRPS35, GCG, ZBTB2, TENT4A, ABHD12, ZNF3, MOCS2, NIN, EPS15, CRCT1, DUSP14, PTHLH, CLDN8, ARFGEF1, MTHFR, GPX8, GCSAM, ZC3H7A, TRDN, TMEM100,
ASPH, MAB21L3, RPS6KA5, DPY19L3, FLNB, PXK, EML5, DMXL1, FAABTP, PPP4R3B, SULT2B1, KRTAP13-2, REP15, PFKP, ACKR4, SOS2, ANXA10, IL17F, MAK, ABHD4, PHC2, AFDN, ZW10, RCBTB2, CHRM1,
SELENBP1, KATNBL1, CMBL, RTN3, NBN, ARHGEF1, TM4SF1, FNDC3B, ORC6, PPT2, OGA, EEF1E1, ZNF763, KMT2A, SERPINB6, PDE1B, EIF4EBP2, ZNF616, RETREG1, PCNX2, PNLIPRP1, RTKN2, WDR37, CLNK, DCAF8,
GFOD2, TMEM177, CDCA7L, TTC39B, TFF1, TMPRSS11F, NEBL, MCCC1, PCSK5, MITF, CDHR3, FZD1, DICER1, PM20D2, RNF26, HNRNPH3, PIF1, RCC1, GALNT18, KDM2B, TMEM26, MTNR1A, PLCB4, SS18, DOCK5,
POC5, SLITRK6, TEX36, MYO6, TENT4B, HEXIM2, BLCAP, PCNP, MAP3K7CL, SLC7A2, NKAP, PCNT, EWSR1, N4BP2, MXD1, GIMAP1, ZDHHC17, ABCD4, ZNF688, SLC25A30, NR1H3, ADIPOQ, ARID1B, NAV3, APC,
NFATC2, PDGFB, DIXDC1, ALDH6A1, PRXL2A, OSTC, ASF1B, ILF3, SLC29A3, NINJ1, CD55, EPRS1, FYRD1, WDR64, COMMD3, LDLR, SH3BGR, ASB8, TIGD6, ZFP36L2, OGFOD1, PRKAA1, USP29, LACTB2, CPEB4,
ZNF444, ABCC1, HEPACAM2, CDKL3, BPNT1, YTHDC1, EPB41, RPL7L1, FAM174B, SYTL5, YAE1, PTBP1, ZC3H14, MAP3K13, TESK2, FUZ, CWF19L2, PLEKHM3, WDR44, WDR74, SLC26A7, CHRNA2, CXCL2, ZFHX4, TGIF1,
HNRNPF, RPH3AL, LRRC3, RPS13, EYA1, FBXO31, PREP, CTSL, GLUL, MRI1, GADD45B, VPS4B, SVIL, TBC1D5, CLMN, PAXBP1, FBXL5, RREB1, SLU7, DNAJC6, SYNE2, TMEM9, BIRC2, MAP3K4, CERT1,
EIF2AK4, MALT1, APMAP, RORC, KCNS3, CPLANE1, CLDN12, JPH1, TP53INP2, HID1, SNX7, INPP4B, DAPK3, MYO10, MCM7, ARHGEF3, OSBPL6, ZNF143, PIK3AP1, CACHD1, PMAIP1, ME1, SEC24B, ZNF33B, USP49,
SCGB2A1, TNPO1, WASF2, GMFB, PI4K2A, MAPKAP1, ST8SIA4, PIM2, SIAH1, ICE2, RDX, MICU1, RAD21, CD68, PELI2, F2RL1, DEFA4, PURG, LRRC36, EPB41L1, ISL2, BTG1, GRAMD1C, NUMA1, BAZ2B,
FIGN, RPL7, LGALS8, CAPZB, ATL1, CLGN, POGLUT3, SSTR5, DNAH6, NUCB2, TEAD1, SH3RF1, ZC3H12C, STARD10, CAB39, MPZL3, MYMK, YY1AP1, KBTBD3, FRAT2, TBXAS1, PGC, UGT2B7, DIPK2B, PLEKHA1,
PDE1A, CCNY, BTF3, PHKB, NPFFR2, HYKK, IDH3A, DDR1, MRPL36, SYN3, GREB1, B3GNT6, GMDS, CLEC2A, USP47, ALDH1L2, ZNF529, RANBP3L, ADTRP, NCOA5, HLF, FRY, EXPH5, TMEM123, ESR1,
TTC3, PRRG4, CTSF, F11R, FBXL8, STK16, PPP1R2, PRAME, NCAN, ANKRD30BL, OSBPL9, PNLIPRP3, PIP4P1, INIP, TDRD1, TUBA1C, FBXO16, LHFPL3, H2BC5, TMIGD1, FAAH2, UBE4B, BFSP1, ZKSCAN8, STRIP1,
ITGA4, NFE2L1, GARNL3, COMMD10, TCP11L2, ADGRA3, RWDD2A, RAB2B, PDCD1LG2, SDK1, PCBD1, CCDC90B, MTUS2, PHLDA1, TMEM140, PUM2, COLEC12, TMEM106B, KIAA1217, CCDC6, ZNF22, ITSN1, RP1, SLCO5A1, PPOX,
IFIH1, SCP2, STX3, CAP2, TIMM9, PCCA, RICTOR, GPRC5C, PALM2AKAP2, PCTP, BANK1, ZNF579, G3BP2, ATR, AKAP5, ATP6V1G1, TMEM167B, ADAMTS6, HRH1, ANKRD28, HSF1, MAPK8IP3, PIGK, PKM, RFTN1,
SPDEF, CCDC163, TLL1, LCP1, NUDT18, TTC39A, TOGARAM1, MARCHF7, XRN1, IFT46, PLEKHA5, ARID2, SLC13A1, UGT2B11, PPM1K, RPS6, SERINC3, TBX3, C1QTNF6, FRMD4B, GPR65, STAT6, ZHX3, SPACA5, SIK3,
DYNLRB2, LYPD6, BCL9, CUL3, PIK3C3, CEP135, UFD1, EVC, POLR3E, MED25, ST6GALNAC1, CDHR1, PIH1D1, CLPX, F7, ECT2, RNF168, TNRC6B, DEPP1, SAFB, NRP1, INTS6, SYNJ2BP, EIF2AK1, ITGAE,
ATF6, DENND1B, SNRPE, RPTOR, ARPIN, MEGF9, MDM2, ANAPC15, CALD1, SAMM50, ALDH3A2, MB21D2, TMCC1, ABT1, SRSF5, ARNT, SLTM, RUFY3, EPB41L2, DHTKD1, CDC14B, RIMS2, TMEM205, TELO2, RNF141,
NIPAL1, LURAP1L, CFAP70, ZNF750, TRIM16, PCLO, GABARAPL1, THRAP3, PDE12, PRMT2, DOP1B, CASTOR1, GSG1, GALNT1, ARL14, KRT8, HMGCR, GABRB3, PSMD3, VSTM2A, H2AZ2, HGD, CUZD1, CAMSAP1, ITIH4,
KLHL20, USF3, TTC21B, FOXP2, LSMEM1, TKFC, COX17, IL6ST, MANBA, HBP1, AKT2, NDUFAF6, ZNF532, F13A1, CFAP58, CEP83, TXNIP, DMTF1, ZNF609, ZBTB37, MBNL2, SLC25A36, PSME4, SLC45A4, TPP2,
ZNF883, RPRD1B, CAPRIN2, MYPN, ZNF644, OR11L1, EIF4G3, PCMTD1, HMGN4, RAPGEF4, RAPGEFL1, B4GALT4, RFESD, GGACT, PSME3IP1, MID1, COL17A1, TPD52, IGF2BP2, MTMR14, EIF2AK2, ELOF1, ZRANB2, GNG10, CNEP1R1,
APPBP2, EHF, URB2, FNDC7, CPEB3, STAG2, FLT4, AMBRA1, BCAS3, CYP26A1, DAB2, CCN1, ASXL1, NUDT3, SMPD3, HEXB, DPH5, KRTAP5-7, RNF19A, CA8, KRABD2, ARHGEF11, TENT5D, TNFRSF19, PUS10,
MGMT, ARHGEF26, FAM241A, ZCCHC24, TSPAN4, CXCL8, MIOS, PRKD1, FOXD3, STIM2, LMO4, SCLY, TTC32, ERCC6L2, KRT3, ARHGAP28, AP2A1, HECTD1, ABHD13, TTC33, KLHL13, TRIT1, PRPS1, RAB7A, SLC7A6,
RSRC2, RAB3GAP2, TMEM59, TMCC3, CLDN25, OR11H4, ZNF775, OR4K5, SCAF8, NHLRC3, OR10G7, ERRFI1, TMEM129, ZCRB1, ABHD3, TMPRSS13, VPS51, RELA, EYA2, HSBP1L1, CACYBP, RPS18, TRPM1, FAM120A, LRP10,
CCR1, MRE11, C1S, ATXN7L1, GUCD1, TNS3, FAM81B, LRIF1, PPFIA4, WFDC2, CD177, TMEM260, SPATA20, SIDT1, AMTN, TLE4, EPC2, PPARD, KCNMB2, TOB1, CDC25C, VCL, GADD45G, CAMK2G, FAM177B,
CTDSPL2, PIK3CB, ACBD5, TMPRSS3, WTAP, CREBL2, CENPU, CCDC181, ASPA, SPTBN4, TNS2, PRUNE2, TRAPPC5, EDEM3, SPAG6, PSIP1, DNAJC12, NCBP3, KPNA3, AGXT2, PPP6R3, CHD1, OR4K2, KANSL1, HDAC4,
REXO2, CABLES1, PRKAR2B, AGR2, BCAS1, DYNC1I2, TMED6, C5, KY, FTO, INSIG1, FAM151B, PRKACB, MKRN1, TRIQK, C2CD4B, FAM107A, GP2, RAB40B, H2BC15, TM4SF20, FBXL16, APOD, IMMP1L, MCM8,
DDX27, PTPRH, ZFAND6, TRIM33, BNIP2, PTPRE, BCL7C, EMX1, RPS6KC1, MRPL11, NOSTRIN, EPN1, GOLGB1, BOLA1, RAB4A, SLC25A33, BEST3, MND1, NRSN2, ANKUB1, LARP4, GBP3, MARCHF8, JADE2, CSNK1G3,
UBL7, DRC8, BMP3, MANSC1, MYO18A, CCDC82, TIMM8B, NEO1, ARHGAP32, GNAT3, TARP, FIS1, DSE, TFAM, DYRK4, LRATD2, STK35, PEX5, GTSF1L, SERPINA6, CACFD1, KLKB1, ABCA5, NPEPL1, ZBED4,
SRP54, WDR48, PLB1, BTN3A3, PIK3IP1, PSMD7, NAB1, DCDC2, ITPRID2, FNDC3A, ATP2C2, ETFBKMT, EPHB6, ITGB3BP, BRD8, PRR15L, NFKB1, ARG1, CYP2C19, ADRB1, EXOSC2, STEAP2, FANCI, SETD7, IFT43,
TXNRD1, BNIP5, GDF15, CLASP2, EBPL, MLPH, NUPR1, NFYC, CNST, DIP2C, SYBU, H2AC11, TTC14, RNF44, QRSL1, MYO1B, STOML1, YAP1, RXRB, PRR18, TDP1, SFPQ, ECHDC1, MAML3, COG3,
TFF3, DUSP11, PANK1, SCHIP1, NAALADL2, CDK2, SORT1, HTR3B, TSPAN8, KIF13B, CNOT8, PTPMT1, CBLB, MSH5, CTNNA1, AGO4, PKP4, ZDHHC9, NRTN, KLHL24, KLF9, SIM1, STX2, SELENOP, ISG20,
ATXN1, MSI2, UGT2B10, IFI27L2, EIF2S2, CACNA1C, ING2, RANBP10, DGCR8, AGTR1, GON7, SECTM1, CBFA2T2, TNK2, HSPA1B, WDR35, KLHL12, GOLGA3, ST7, SLC11A2, AQP1, AFF3, UBE2E1, UBXN8, RIN2,
KRTAP3-1, FHOD3, SSBP3, LARP1, DAB2IP, FMN1, HOXC9, WDR17, GPR85, SIPA1L1, RBPMS, LEMD2, TAF10, BCL2L14, CDC42EP4, PIK3C2B, USO1, SNX10, ARRDC2, CD46, RGS5, PPP2R5C, CLEC3B, ZNF614, EPAS1,
MYT1, NUDT2, AHCYL2, GAREM1, ZNF395, CTBP2, ADD3, SLAIN2, PLPP3, ANKRD13A, GPATCH2, ASCL4, CENPC, RSRC1, USP6NL, CLUL1, RNF145, DUSP21, GOLT1A, PBRM1, CAPZA2, NEK10, PIAS2, TMEM232, TRMT44,
SERPIND1, PFAS, H1-10, STARD3, COL28A1, ZNF485, PIP5K1B, SLC14A2, DYNLRB1, IBA57, TXK, PPM1H, EPS8, APOL2, ACAD8, CPNE1, PPP3R1, PLEKHS1, SLC44A4, CCDC43, SCAMP1, SPRY1, DNAJC21, CMPK2, PNPLA7,
ACKR3, REPS1, NAPB, DDX52, XPOT, SORBS2, STK32C, FRAT1, WNT7B, RNF111, CAMSAP2, ENO1, SSBP2, F2, TRIM23, ASB5, ZGRF1, TMEM154, MED12L, PLCD1, GCOM1, PEX10, HMGCS2, DLG2, PHF8,
HECTD4, STRN, ZSCAN18, UBP1, KIAA0319L, ERICH1, ECH1, ETV3, BRPF3, PCBP2, SMARCC1, ANGPT2, GNPTAB, GPANK1, DNAH12, H3C4, POLR3GL, CA9, IER3IP1, IGF1, TBX15, LIMCH1, PALMD, MACROD1, HOXA3,
CDK17, ADAMTS9, EDN3, RDH12, EPHA6, CFAP157, SLC12A1, MPDZ, GORASP2, NDUFA11, FAM53C, SLC2A7, HERPUD1, LTBP1, PLD1, PRMT7, TRA2B, NFIB, IGIP, DUT, SLC35H1, BMPR1B, CRISP3, WDR11, GTPBP10,
TPTE, BAZ2A, NTRK2, COL14A1, RPL14, GJA3, PJA2, ARHGAP17, OVOL2, DUSP22, EPC1, TRIM34, SHOX2, DNMBP, OTUD7B, VPS13D, CACNB2, PTPRB, PLEKHB2, PCNA, OSR2, BBS4, PSAP, ATP6V0B, CHRM3,
MRPL1, NTF3, C4BPB, DCUN1D1, MAST4, TMEM131L, RMI1, MBD6, NAPG, SLC2A12, ZDHHC2, MBNL3, H2BC21, SNX16, STX10, BTN2A2, SGK3, RASEF, NUMB, MARF1, NAT1, GNL1, ANKRD40, ZBTB42, ALB,
FRMPD2, ATF7IP, ELF1, ETFA, NR2F1, ZC3HAV1, IRF2BPL, RFFL, CYP3A43, MINK1, UBR3, NMT2, MBTD1, LRSAM1, BCAR3, ERBIN, AGTRAP, DNAJC25, CLEC2B, GXYLT2, FLCN, SLC38A9, PIP, WWTR1, HK1,
XAB2, TEX30, LRP12, OXR1, TRAPPC8, NRARP, PHLPP2, TMC6, INMT, SNX11, CPOX, GALNT3, ACTR10, TMEM41B, SETDB2, NPNT, TBX19, CLIP4, PGGT1B, WNT5B, PRICKLE1, ANKRD17, GPX1, FNBP1L, LRRC52,
CAND1, SMAD1, IL24, HSPA9, EPS8L2, RNF216, SEMA3E, OR4M2, GRB7, ARIH1, NXPE1, GLUD1, G2E3, PMEPA1, ELF2, RBM41, MPC2, CNOT12, HSP90AA1, ARAP2, ARHGEF4, SMAD4, CENPF, RNF38, RDH11,
SORBS3, NFATC4, ZNF281, FEZF1, JAM3, DAOA, RNF10, VWA2, CSTF3, PTK2, ZWILCH, TBC1D2, SEPTIN9, NUDT17, STON2, YPEL2, SEC24D, DMAC2L, PKN2, SLC13A3, H2AC14, DUSP6, MYC, GAK, PRDX6,
AGAP3, RBM39, PDCD6IP, ASAH1, RHOT1, ZNF148, ETV5, FCHO2, TNRC18, DHX29, CFAP126, ANG, RAB2A, MTPAP, STIM1, ENAH, TRAPPC9, SLC35F2, GLS, PTCH1, NT5M, WASHC3, AHSG, EAPP, IKZF3,
ZFHX3, KIF21A, KIF25, ZMYND11, ASCC3, NCOR1, THBS1, IRX5, AMOTL2, SLC17A2, HJV, DHX8, HYPK, ZNF700, PRKRIP1, SDCBP2, GPR160, ADAM10, FARP2, WNK2, FBXL18, TBR1, ATP5MC1, TOM1L1, HEG1,
CHN2, REEP3, KLHL40, PHAX, GHRHR, CCDC146, KHDC4, TCF7L2, POLQ, PARPBP, PPP2R5E, KMT5C, RHOBTB1, MSH2, PPP1R15A, GLDN, CDK3, CCPG1, CISD1, ALOXE3, RHPN2, FFAR3, CSNK1E, TAPT1, NAA30,
TG, RELCH, CSDE1, LEO1, TSPAN1, NFIX, SLC22A10, PLA2G2A, APOF, NUP85, TP53INP1, TRIM48, GRAMD4, ATG2A, NEMP1, SCRN3, CEP126, DDX19B, HDAC1, ZNF250, SLC22A23, ADAM9, PHLPP1, SAXO2, CEBPB,
CCDC190, ACACA, NEDD4, PLIN1, TBC1D17, ATF2, SIRT4, P4HTM, PTPRA, CRAMP1, DHCR24, ALG10, MKS1, DNAJC5B, CREB3L1, MTUS1, TOMM34, LMO7, PDZRN4, ACSM4, TBL1X, MB, UBA5, VASN, CTBS,
NEDD4L, ISX, DHRS7B, PIGL, NCOA6, SUN3, ADGRA1, DTNA, TCEA1, MACO1, ZNF540, SPDL1, CITED2, OTOR, KCND3, FBXO38, HBA1, ERN1, LRCH4, CARMIL1, IL22RA2, FOXP1, PPP2R1B, FGL1, TSEN34,
CLCN5, ZNF484, UBALD1, ELAC2, GSTP1, CIAO2A, LRRIQ1, CGNL1, TLE1, PLPP6, PAK6, NR2F2, ZNF362, AIG1, ZNF585B, TP63, STK40, CIART, DCTN1, KDM6A, SIGLECL1, FCHO1, ZNF420, MIS18BP1, IFNGR1,
ME3, RAPGEF1, TBC1D19, CHTOP, CP, DNAH7, LCORL, GJD2, ZNF564, CDK5RAP1, BCHE, SBDS, IPO8, CLDN10, KLHL21, AURKB, RNF138, TASOR, NUP58, COBLL1, CDKN2AIP, VIRMA, MAFK, FLRT2, ZG16B,
SZRD1, RNASE4, NFKBIB, TALDO1, TNFSF15, DNASE2B, DECR1, KANSL3, CNP, ATAD5, ADH1C, OSBPL8, FOXJ3, CARNS1, KDM3A, ARHGAP1, DHRS3, SENP1, KLF6, MYH9, RACGAP1, ARHGEF37, CATSPERB, CASP6, CEMIP2,
SOX14, RNF214, GRB14, BBX, TMEM207, RPA3, MYL12A, HELQ, PRPF40B, ADGRV1, STX7, COPRS, BSCL2, AKR1D1, DLG5, NVL, CDC42BPA, PGS1, DBT, KLHL18, LZTFL1, ARID5B, LIMA1, CHURC1, ULK1,
B3GALT5, GNA13, DNM1L, EIF4ENIF1, ZNF260, LARP1B, HEXIM1, ITPRID1, OMA1, MAN2C1, UXS1, DDX17, ZNF17, NBR1, RALYL, COPS5, VILL, CFAP45, PAIP2B, SMAD2, OS9, ESRP2, GANC, CYP27A1, GRAMD1A,
NCF2, TMCO1, ANP32A, CTXN3, SLC25A37, OIP5, STX19, TNFAIP1, LSR, STPG1, ADGRF3, ABCF1, DBR1, BTN3A2, ERCC6, GFOD1, RBM47, KDF1, SLC35F3, BCL10, PATJ, XPO7, GPR148, SOWAHB, HACL1,
UBALD2, HTATSF1, LYST, UGT2B28, PARL, CNPPD1, FRYL, PKP1, PBX3, ADGRG6, ZNF687, NDC80, TPR, CHD3, SACS, GDAP2, PTH2R, SSH2, DCTN6, TSNARE1, HELZ, KCTD3

Gene set: FOXA1 27270436 ChIP-Seq LNCaP Human Prostate Carcinoma
Study: PMID:27270436
